GO term: positive regulation of digestive system process
Species: Mus musculus
Database: Gene Ontology annotations
Description: Any process that increases the frequency, rate or extent of a digestive system process, a physical, chemical, or biochemical process carried out by living organisms to break down ingested nutrients into components that may be easily absorbed and directed into metabolism.
Identifier: GO:0060456
Parent terms: is a regulation of digestive system process; is a positive regulation of multicellular organismal process
Regulates: positively regulates digestive system process
Child terms with annotated genes: positive regulation of saliva secretion (4); positive regulation of hindgut contraction (2); positive regulation of intestinal epithelial structure maintenance (2); positive regulation of pancreatic juice secretion (3); positive regulation of small intestinal transit (2); positive regulation of intestinal absorption (5)
Aspect: biological process
Evidence codes: IEA electronic annotation; ISO sequence orthology

Genes annotated directly (1):
- Crh (corticotropin releasing hormone): involved in, ISO; IEA

Further genes annotated to more specific terms (18):
Ghrl, Npr3, Cyp8b1, Nr1h2, Prap1, Pawr, Ghsr, Slc22a5, Tac4, Soat2, Oxt, Lpcat3, Aqp1, Enpp7, Sct, Ppp3ca, Negr1, Slc22a21
